Relations of Homo sapiens CHRNA5 in MSigDB transcription factor motif sets, through Pathway Commons

CHRNA5 has its expression controlled by CDC5L.